PLEKHA7 (Homo sapiens): relations recorded in curated interaction databases

PLEKHA7 interacts with AAGAB (IntAct) [PMID 28877994]; AAK1 (IntAct) [PMID 28877994]; AASDHPPT (IntAct) [PMID 28877994]; ABLIM1 (IntAct) [PMID 28877994]; ACAA1 (IntAct) [PMID 28877994]; ACAT1 (IntAct) [PMID 28877994]; ACLY (IntAct) [PMID 28877994]; ACTC1 (IntAct) [PMID 28877994]; ACTG1 (IntAct) [PMID 28877994]; ACTL8 (IntAct) [PMID 28877994]; ACTN1 (IntAct) [PMID 28877994]; ACTN4 (IntAct) [PMID 28877994]; ACTR1A (IntAct) [PMID 28877994]; ACTR2 (IntAct) [PMID 28877994]; ACTR3 (IntAct) [PMID 28877994]; ADA (IntAct) [PMID 28877994]; ADD1 (IntAct) [PMID 28877994]; ADD3 (IntAct) [PMID 28877994]; ADRM1 (IntAct) [PMID 28877994]; AFDN (BioGRID) [PMID 34079125]; AGAP1 (IntAct/BioGRID) [PMID 27173435]; AGO2 (IntAct) [PMID 28877994]; AHCY (IntAct) [PMID 28877994]; AHNAK (IntAct) [PMID 28877994]; AHSA1 (IntAct) [PMID 28877994].
PLEKHA7 interacts with AIMP1 (IntAct) [PMID 28877994]; AIMP2 (IntAct) [PMID 28877994]; ALDOA (IntAct) [PMID 28877994]; ALPG (IntAct) [PMID 28877994]; ALPI (IntAct) [PMID 28877994]; ANKRD34A (IntAct/BioGRID) [PMID 27173435]; ANXA2 (IntAct) [PMID 28877994]; ANXA7 (IntAct) [PMID 28877994]; AP1B1 (IntAct) [PMID 28877994]; AP1G1 (IntAct) [PMID 28877994]; AP1M1 (IntAct) [PMID 28877994]; AP1M2 (IntAct) [PMID 28877994]; AP2A1 (IntAct) [PMID 28877994]; AP2A2 (IntAct) [PMID 28877994]; AP2B1 (IntAct) [PMID 28877994]; AP2M1 (IntAct) [PMID 28877994]; APOBEC3F (IntAct) [PMID 28877994]; APOE (IntAct) [PMID 28877994]; ARF6 (BioGRID) [PMID 34079125]; ARFGAP1 (IntAct) [PMID 28877994]; ARPC1A (IntAct) [PMID 28877994]; ARPC1B (IntAct) [PMID 28877994]; ARPC2 (IntAct) [PMID 28877994]; ASH2L (IntAct) [PMID 28877994]; ATP1A1 (IntAct) [PMID 28877994].
PLEKHA7 interacts with ATP1B3 (IntAct) [PMID 28877994]; ATP6AP1 (IntAct) [PMID 28877994]; ATP6V0A1 (IntAct) [PMID 28877994]; ATP6V0D1 (IntAct) [PMID 28877994]; ATP6V1A (IntAct) [PMID 28877994]; ATP6V1C1 (IntAct) [PMID 28877994]; ATXN2L (IntAct) [PMID 28877994]; AURKA (IntAct) [PMID 28877994]; B9D2 (IntAct/BioGRID) [PMID 32296183]; BAG5 (IntAct) [PMID 28877994]; BASP1 (IntAct) [PMID 28877994]; BICD2 (BioGRID) [PMID 28718761]; BIN1 (IntAct) [PMID 28877994]; BIRC3 (BioGRID) [PMID 30948266]; BMP2K (IntAct) [PMID 28877994]; BOD1L1 (IntAct) [PMID 28877994]; BST2 (IntAct) [PMID 28877994]; BUB3 (IntAct) [PMID 28877994]; BZW1 (IntAct) [PMID 28877994]; C10orf88 (IntAct) [PMID 28877994]; C11orf52 (BioGRID) [PMID 34079125]; C1QBP (IntAct) [PMID 28877994]; C1orf198 (IntAct) [PMID 28877994]; C1orf35 (IntAct) [PMID 28877994]; CADM1 (IntAct) [PMID 28877994].
PLEKHA7 interacts with CALCOCO1 (IntAct) [PMID 28877994]; CALCOCO2 (IntAct) [PMID 28877994]; CALD1 (IntAct) [PMID 28877994]; CALR (IntAct) [PMID 28877994]; CAMSAP2 (IntAct/BioGRID) [PMID 27173435]; CAMSAP3 (IntAct) [PMID 19041755]; CAPRIN1 (IntAct) [PMID 28877994]; CAPZA1 (IntAct) [PMID 28877994]; CAPZA2 (IntAct) [PMID 28877994]; CASK (IntAct) [PMID 28877994]; CBY1 (IntAct/BioGRID) [PMID 27173435]; CCAR2 (IntAct) [PMID 28877994]; CCHCR1 (IntAct/BioGRID) [PMID 32296183]; CCNDBP1 (IntAct/BioGRID) [PMID 32296183]; CCNY (IntAct) [PMID 28877994]; CCT3 (IntAct) [PMID 28877994]; CCT5 (IntAct) [PMID 28877994]; CCT6A (IntAct) [PMID 28877994]; CCT8 (IntAct) [PMID 28877994]; CD2AP (IntAct) [PMID 28877994]; CD55 (IntAct) [PMID 28877994]; CDC14A (IntAct/BioGRID) [PMID 27880917]; CDC25B (IntAct/BioGRID) [PMID 27173435]; CDC25C (IntAct/BioGRID) [PMID 27173435]; CDC42 (BioGRID) [PMID 31871319].
PLEKHA7 interacts with CDCA3 (IntAct) [PMID 28877994]; CDH1 (IntAct/BioGRID) [PMID 19041755, 25468996, 28877994, 34591612]; CDK16 (IntAct/BioGRID) [PMID 27173435]; CEBPA (IntAct) [PMID 28877994]; CEP63 (IntAct) [PMID 35709258]; CFL1 (IntAct) [PMID 28877994]; CFTR (IntAct) [PMID 36012204]; CGN (IntAct/BioGRID) [PMID 27173435, 28877994]; CHMP4B (IntAct) [PMID 28877994]; CHORDC1 (IntAct) [PMID 28877994]; CIAO1 (IntAct) [PMID 28877994]; CIAPIN1 (IntAct) [PMID 28877994]; CKAP4 (IntAct) [PMID 28877994]; CKB (IntAct) [PMID 28877994]; CLDND1 (IntAct) [PMID 28877994]; CLINT1 (IntAct) [PMID 28877994]; CLNS1A (IntAct) [PMID 28877994]; CLTA (IntAct) [PMID 28877994]; CLTB (IntAct) [PMID 28877994]; CLTC (IntAct) [PMID 28877994]; CLU (IntAct) [PMID 28877994]; CMAS (IntAct) [PMID 28877994]; CNN2 (IntAct) [PMID 28877994]; CNN3 (IntAct) [PMID 28877994]; CNP (IntAct) [PMID 28877994].
PLEKHA7 interacts with CNTN4 (IntAct) [PMID 28877994]; COBL (IntAct) [PMID 28877994]; COBLL1 (IntAct) [PMID 28877994]; COPG1 (IntAct) [PMID 28877994]; COPS3 (IntAct) [PMID 28877994]; COPS4 (IntAct) [PMID 28877994]; CORO1B (IntAct) [PMID 28877994]; CORO1C (IntAct) [PMID 28877994]; CPNE1 (IntAct) [PMID 28877994]; CPSF3 (IntAct) [PMID 28877994]; CRACD (IntAct) [PMID 28877994]; CRKL (IntAct) [PMID 28877994]; CSNK1A1 (IntAct) [PMID 28877994]; CSNK1D (IntAct) [PMID 28877994]; CSNK1G3 (IntAct) [PMID 28877994]; CSNK2A1 (IntAct) [PMID 28877994]; CTNNA1 (IntAct/BioGRID) [PMID 28877994, 34079125]; CTNNB1 (IntAct/BioGRID) [PMID 28877994, 34079125]; CTNND1 (IntAct) [PMID 19041755, 28877994]; CTTN (IntAct) [PMID 28877994]; CXADR (IntAct) [PMID 28877994]; CXXC1 (IntAct) [PMID 28877994]; DAB2 (IntAct) [PMID 28877994]; DBN1 (IntAct) [PMID 28877994]; DCAF7 (IntAct) [PMID 28877994].
PLEKHA7 interacts with DCLK1 (IntAct/BioGRID) [PMID 27173435]; DCP1A (IntAct) [PMID 28877994]; DCP1B (IntAct) [PMID 28877994]; DCUN1D3 (IntAct) [PMID 28877994]; DDX1 (IntAct) [PMID 28877994]; DDX17 (IntAct) [PMID 28877994]; DDX20 (IntAct) [PMID 28877994]; DDX21 (IntAct) [PMID 28877994]; DDX3X (IntAct) [PMID 28877994]; DDX41 (IntAct) [PMID 28877994]; DDX42 (IntAct) [PMID 28877994]; DDX5 (IntAct) [PMID 28877994]; DDX6 (IntAct) [PMID 28877994]; DENND1A (IntAct/BioGRID) [PMID 27173435, 28877994]; DENND4C (IntAct/BioGRID) [PMID 27173435]; DHCR7 (IntAct) [PMID 28877994]; DHPS (IntAct) [PMID 28877994]; DHX15 (IntAct) [PMID 28877994]; DICER1 (IntAct) [PMID 28877994]; DLG1 (IntAct) [PMID 28877994]; DLST (IntAct) [PMID 28877994]; DNAJA1 (IntAct) [PMID 28877994]; DNAJA2 (IntAct) [PMID 28877994]; DNAJA3 (IntAct) [PMID 28877994]; DNAJB1 (IntAct) [PMID 28877994].
PLEKHA7 interacts with DNAJB11 (IntAct) [PMID 28877994]; DNAJB12 (IntAct) [PMID 28877994]; DNAJB2 (IntAct) [PMID 28877994]; DNMBP (IntAct/BioGRID) [PMID 28877994, 32203420]; DPP4 (IntAct) [PMID 28877994]; DRG1 (IntAct) [PMID 28877994]; DSG2 (IntAct) [PMID 28877994]; DSP (IntAct) [PMID 28877994]; DTX2 (BioGRID) [PMID 35198878]; EDC3 (IntAct) [PMID 28877994]; EDC4 (IntAct) [PMID 28877994]; EEF1A1 (IntAct) [PMID 28877994]; EEF1D (IntAct) [PMID 28877994]; EEF1G (IntAct) [PMID 28877994]; EEF2 (IntAct) [PMID 28877994]; EGFR (BioGRID) [PMID 28065597]; EHD1 (IntAct) [PMID 28877994]; EIF2S1 (IntAct) [PMID 28877994]; EIF3A (IntAct) [PMID 28877994]; EIF3B (IntAct) [PMID 28877994]; EIF3D (IntAct) [PMID 28877994]; EIF3G (IntAct) [PMID 28877994]; EIF3H (IntAct) [PMID 28877994]; EIF3I (IntAct) [PMID 28877994]; EIF3J (IntAct) [PMID 28877994].
PLEKHA7 interacts with EIF3M (IntAct) [PMID 28877994]; EIF4A1 (IntAct) [PMID 28877994]; EIF4A3 (IntAct) [PMID 28877994]; EIF4B (IntAct) [PMID 28877994]; EIF4E2 (IntAct/BioGRID) [PMID 27173435]; EIF4ENIF1 (IntAct) [PMID 28877994]; ELAVL1 (IntAct) [PMID 28877994]; EMD (IntAct) [PMID 28877994]; EML4 (IntAct) [PMID 28877994]; EMP2 (IntAct) [PMID 28877994]; EPB41L1 (IntAct) [PMID 28877994]; EPB41L2 (IntAct) [PMID 28877994]; EPB41L5 (IntAct) [PMID 28877994]; EPCAM (IntAct) [PMID 28877994]; EPN1 (IntAct) [PMID 28877994]; EPN3 (IntAct) [PMID 28877994]; EPRS1 (IntAct) [PMID 28877994]; EPS15 (IntAct) [PMID 28877994]; EPS15L1 (IntAct) [PMID 28877994]; EPS8L2 (IntAct) [PMID 28877994]; EPSTI1 (IntAct) [PMID 28877994]; ERAL1 (IntAct) [PMID 28877994]; ERLIN1 (IntAct) [PMID 28877994]; ERLIN2 (IntAct) [PMID 28877994]; ERP44 (IntAct) [PMID 28877994].
PLEKHA7 interacts with ESR1 (IntAct/BioGRID) [PMID 31527615]; ESR2 (BioGRID) [PMID 29509190]; EXOSC7 (IntAct) [PMID 28877994]; EXOSC8 (IntAct) [PMID 28877994]; EZR (IntAct) [PMID 28877994]; FAM110B (IntAct/BioGRID) [PMID 27173435]; FAM221A (IntAct) [PMID 28877994]; FAM228A (IntAct/BioGRID) [PMID 32296183]; FAM53C (IntAct/BioGRID) [PMID 27173435]; FARP1 (IntAct) [PMID 28877994]; FASN (IntAct) [PMID 28877994]; FBXO22 (IntAct) [PMID 28877994]; FBXW7 (BioGRID) [PMID 33658012]; FCHO2 (IntAct) [PMID 28877994]; FDFT1 (IntAct) [PMID 28877994]; FGFR1 (IntAct/BioGRID) [PMID 35384245]; FGL1 (IntAct/BioGRID) [PMID 26186194, 28514442, 33961781]; FH (IntAct) [PMID 28877994]; FLII (IntAct) [PMID 28877994]; FLNA (IntAct) [PMID 28877994]; FLOT1 (IntAct/BioGRID) [PMID 28877994, 34079125]; FLOT2 (IntAct) [PMID 28877994]; FMNL2 (IntAct) [PMID 28877994]; FMR1 (IntAct) [PMID 28877994]; FN3K (IntAct) [PMID 28877994].
PLEKHA7 interacts with FOLR1 (IntAct) [PMID 28877994]; FUS (IntAct) [PMID 28877994]; FXR1 (IntAct) [PMID 28877994]; G3BP1 (IntAct) [PMID 28877994]; G3BP2 (IntAct) [PMID 28877994]; GAK (IntAct) [PMID 28877994]; GANAB (IntAct) [PMID 28877994]; GAPDH (IntAct) [PMID 28877994]; GDI2 (IntAct) [PMID 28877994]; GEMIN2 (IntAct) [PMID 28877994]; GEMIN4 (IntAct) [PMID 28877994]; GEMIN5 (IntAct) [PMID 28877994]; GEMIN8 (IntAct) [PMID 28877994]; GGH (IntAct) [PMID 28877994]; GIGYF1 (IntAct/BioGRID) [PMID 27173435]; GIGYF2 (IntAct/BioGRID) [PMID 27173435]; GIPC1 (IntAct) [PMID 28877994]; GJA1 (IntAct/BioGRID) [PMID 28877994, 34079125]; GLDC (IntAct/BioGRID) [PMID 28877994, 34244482]; GLG1 (IntAct) [PMID 28877994]; GLRX3 (IntAct) [PMID 28877994]; GNA11 (IntAct) [PMID 28877994]; GNA13 (IntAct) [PMID 28877994]; GNAI2 (IntAct) [PMID 28877994]; GNAI3 (IntAct) [PMID 28877994].
PLEKHA7 interacts with GNAQ (IntAct) [PMID 28877994]; GNAS (IntAct) [PMID 28877994]; GNB1 (IntAct) [PMID 28877994]; GNB2 (IntAct) [PMID 28877994]; GNPDA1 (IntAct) [PMID 28877994]; GPC1 (IntAct) [PMID 28877994]; GPC3 (IntAct) [PMID 28877994]; GPRC5A (IntAct) [PMID 28877994]; GPRC5C (IntAct) [PMID 28877994]; GRB2 (IntAct/BioGRID) [PMID 32296183]; GSN (IntAct) [PMID 28877994]; GTF2I (IntAct) [PMID 28877994]; GULP1 (IntAct) [PMID 28877994]; H1-2 (IntAct) [PMID 28877994]; H1-5 (IntAct) [PMID 28877994]; HADHA (IntAct) [PMID 28877994]; HADHB (IntAct) [PMID 28877994]; HCFC1 (IntAct) [PMID 28877994]; HDAC4 (IntAct/BioGRID) [PMID 27173435]; HDLBP (IntAct) [PMID 28877994]; HELZ (IntAct) [PMID 28877994]; HIP1 (IntAct) [PMID 28877994]; HLA-A (IntAct) [PMID 28877994]; HNRNPA0 (IntAct) [PMID 28877994]; HNRNPA1 (IntAct) [PMID 28877994].
PLEKHA7 interacts with HNRNPA2B1 (IntAct) [PMID 28877994]; HNRNPA3 (IntAct) [PMID 28877994]; HNRNPAB (IntAct) [PMID 28877994]; HNRNPC (IntAct) [PMID 28877994]; HNRNPD (IntAct) [PMID 28877994]; HNRNPDL (IntAct) [PMID 28877994]; HNRNPF (IntAct) [PMID 28877994]; HNRNPH3 (IntAct) [PMID 28877994]; HNRNPK (IntAct) [PMID 28877994]; HNRNPL (IntAct) [PMID 28877994]; HNRNPM (IntAct) [PMID 28877994]; HOMEZ (BioGRID) [PMID 32296183]; HSD17B4 (IntAct) [PMID 28877994]; HSDL2 (IntAct) [PMID 28877994]; HSF2BP (IntAct/BioGRID) [PMID 32296183]; HSP90AA1 (IntAct) [PMID 28877994]; HSP90AB1 (IntAct) [PMID 28877994]; HSP90B1 (IntAct) [PMID 28877994]; HSPA1A (IntAct) [PMID 28877994]; HSPA1B (IntAct) [PMID 28877994]; HSPA5 (IntAct) [PMID 28877994]; HSPA8 (IntAct) [PMID 28877994]; HSPA9 (IntAct) [PMID 28877994]; HSPBP1 (IntAct) [PMID 28877994]; HSPD1 (IntAct) [PMID 28877994].
PLEKHA7 interacts with HSPH1 (IntAct) [PMID 28877994]; HYCC1 (IntAct) [PMID 28877994]; IARS1 (IntAct) [PMID 28877994]; IDH1 (IntAct) [PMID 28877994]; IGF2BP1 (IntAct) [PMID 28877994]; IGF2BP2 (IntAct) [PMID 28877994]; IGF2BP3 (IntAct) [PMID 28877994]; IGFBP6 (IntAct/BioGRID) [PMID 32296183]; IGFL2 (IntAct/BioGRID) [PMID 32296183]; ILF2 (IntAct) [PMID 28877994]; INPP5A (IntAct) [PMID 28877994]; INPP5E (IntAct/BioGRID) [PMID 27173435]; IQGAP1 (IntAct) [PMID 28877994]; ITM2B (IntAct) [PMID 28877994]; JUP (IntAct) [PMID 28877994]; KCNJ2 (IntAct) [PMID 32541000]; KCTD3 (IntAct/BioGRID) [PMID 27173435, 28877994]; KHDRBS1 (IntAct) [PMID 28877994]; KHSRP (IntAct) [PMID 28877994]; KIF13B (IntAct/BioGRID) [PMID 27173435]; KIF5B (IntAct) [PMID 28877994]; KIFC3 (IntAct) [PMID 19041755]; KIN (IntAct) [PMID 28877994]; KPNA1 (IntAct) [PMID 28877994]; KPNA3 (IntAct) [PMID 28877994].
PLEKHA7 interacts with KPNB1 (IntAct) [PMID 28877994]; KRAS (BioGRID) [PMID 30639242, 34079125]; KSR1 (IntAct/BioGRID) [PMID 27173435]; LACTB (IntAct) [PMID 28877994]; LAD1 (IntAct) [PMID 28877994]; LARP1 (IntAct) [PMID 28877994]; LASP1 (IntAct) [PMID 28877994]; LATS2 (BioGRID) [PMID 24255178]; LCK (BioGRID) [PMID 34079125]; LDHA (IntAct) [PMID 28877994]; LDHB (IntAct) [PMID 28877994]; LGALS8 (IntAct) [PMID 28877994]; LIMA1 (IntAct/BioGRID) [PMID 27173435, 28877994]; LIMCH1 (IntAct) [PMID 28877994]; LMNA (IntAct) [PMID 28877994]; LMNB1 (IntAct) [PMID 28877994]; LMO7 (IntAct) [PMID 28877994]; LRFN1 (IntAct/BioGRID) [PMID 27173435]; LRPAP1 (IntAct) [PMID 28877994]; LRPPRC (IntAct) [PMID 28877994]; LRRC59 (IntAct) [PMID 28877994]; LSM11 (IntAct) [PMID 28877994]; LSM14A (IntAct) [PMID 28877994]; LUZP1 (IntAct) [PMID 28877994]; LYN (BioGRID) [PMID 34079125].
PLEKHA7 interacts with LZTS1 (IntAct/BioGRID) [PMID 32296183]; LZTS2 (BioGRID) [PMID 29395067]; MAGI1 (IntAct/BioGRID) [PMID 27173435]; MALSU1 (IntAct) [PMID 28877994]; MAP3K21 (IntAct/BioGRID) [PMID 27173435]; MAP4 (IntAct) [PMID 28877994]; MAP7D2 (IntAct) [PMID 28877994]; MAPK1 (IntAct) [PMID 28877994]; MAPK14 (IntAct) [PMID 28877994]; MAPKAP1 (IntAct/BioGRID) [PMID 27173435]; MAPT (IntAct) [PMID 35063084]; MARCKS (IntAct) [PMID 28877994]; MARCKSL1 (IntAct) [PMID 28877994]; MAST3 (IntAct/BioGRID) [PMID 27173435]; MATR3 (IntAct) [PMID 28877994]; MCM3 (IntAct) [PMID 28877994]; MCM5 (IntAct) [PMID 28877994]; MDH1 (IntAct) [PMID 28877994]; MDH2 (IntAct) [PMID 28877994]; MED4 (IntAct) [PMID 28877994]; MFGE8 (IntAct) [PMID 28877994]; MICALL1 (IntAct) [PMID 28877994]; MISP (IntAct) [PMID 28877994]; MOCOS (IntAct) [PMID 28877994]; MOV10 (IntAct) [PMID 28877994].
PLEKHA7 interacts with MPRIP (IntAct) [PMID 28877994]; MSI2 (IntAct) [PMID 28877994]; MTUS1 (IntAct) [PMID 28877994]; MTUS2 (IntAct) [PMID 28877994]; MVP (IntAct) [PMID 28877994]; MYH9 (IntAct) [PMID 28877994]; MYL12B (IntAct) [PMID 28877994]; MYL6 (IntAct) [PMID 28877994]; MYO18A (IntAct) [PMID 28877994]; MYO1B (IntAct) [PMID 28877994]; MYO1D (IntAct) [PMID 28877994]; MYO6 (IntAct) [PMID 28877994]; MYOF (IntAct) [PMID 28877994]; NACA (IntAct) [PMID 28877994]; NADK (IntAct/BioGRID) [PMID 27173435]; NAGK (IntAct) [PMID 28877994]; NAP1L1 (IntAct) [PMID 28877994]; NAPA (IntAct) [PMID 28877994]; NAPG (IntAct) [PMID 28877994]; NCBP1 (IntAct) [PMID 28877994]; NCL (IntAct) [PMID 28877994]; NDE1 (IntAct) [PMID 28877994]; NDUFS2 (IntAct) [PMID 28877994]; NECAP1 (IntAct) [PMID 28877994]; NEK6 (IntAct/BioGRID) [PMID 32296183].
PLEKHA7 interacts with NF1 (IntAct/BioGRID) [PMID 27173435]; NHERF2 (IntAct) [PMID 28877994]; NINL (IntAct/BioGRID) [PMID 26638075]; NPM1 (IntAct) [PMID 28877994]; NSF (IntAct) [PMID 28877994]; NUDC (IntAct) [PMID 28877994]; NUFIP2 (IntAct) [PMID 28877994]; NUMB (IntAct) [PMID 28877994]; NWD1 (IntAct) [PMID 28877994]; OAS1 (IntAct) [PMID 28877994]; OAT (IntAct) [PMID 28877994]; OCLN (IntAct/BioGRID) [PMID 28877994, 34079125]; OCRL (IntAct) [PMID 28877994]; OGT (IntAct) [PMID 28877994]; OLA1 (IntAct) [PMID 28877994]; OSBPL8 (IntAct) [PMID 28877994]; P4HB (IntAct) [PMID 28877994]; PA2G4 (IntAct) [PMID 28877994]; PABPC1 (IntAct) [PMID 28877994]; PACSIN2 (IntAct) [PMID 28877994]; PAICS (IntAct) [PMID 28877994]; PALM (IntAct) [PMID 28877994]; PALM2AKAP2 (IntAct) [PMID 28877994]; PALM3 (IntAct) [PMID 28877994]; PALS1 (IntAct) [PMID 28877994].
PLEKHA7 interacts with PARD3 (BioGRID) [PMID 34079125]; PATL1 (IntAct) [PMID 28877994]; PAWR (IntAct) [PMID 28877994]; PBXIP1 (IntAct) [PMID 28877994]; PCBD1 (BioGRID) [PMID 33961781]; PCBP1 (IntAct) [PMID 28877994]; PCBP2 (IntAct) [PMID 28877994]; PCNA (IntAct) [PMID 28877994]; PCYT1A (IntAct) [PMID 28877994]; PDHA1 (IntAct) [PMID 28877994]; PDLIM1 (IntAct) [PMID 28877994]; PDLIM2 (IntAct) [PMID 28877994]; PGD (IntAct) [PMID 28877994]; PGK1 (IntAct) [PMID 28877994]; PHB2 (IntAct) [PMID 28877994]; PHGDH (IntAct) [PMID 28877994]; PIBF1 (BioGRID) [PMID 32296183]; PICALM (IntAct) [PMID 28877994]; PICK1 (IntAct/BioGRID) [PMID 32296183]; PIK3C2A (IntAct) [PMID 28877994]; PKHD1 (BioGRID) [PMID 34079125]; PLBD1 (IntAct) [PMID 28877994]; PLEKHA4 (BioGRID) [PMID 31091453]; PLEKHG3 (IntAct) [PMID 28877994]; PLIN3 (IntAct) [PMID 28877994].
PLEKHA7 interacts with PLS1 (IntAct) [PMID 28877994]; PLS3 (IntAct) [PMID 28877994]; PNN (IntAct) [PMID 28877994]; POLDIP2 (IntAct) [PMID 28877994]; PON2 (IntAct) [PMID 28877994]; POTEE (IntAct) [PMID 28877994]; PPA1 (IntAct) [PMID 28877994]; PPL (IntAct/BioGRID) [PMID 28877994, 32296183]; PPM1H (IntAct/BioGRID) [PMID 27173435]; PPME1 (IntAct) [PMID 28877994]; PPP1CA (IntAct) [PMID 28877994]; PPP1CB (IntAct) [PMID 28877994]; PPP1R12A (IntAct) [PMID 28877994]; PPP1R9B (IntAct) [PMID 28877994]; PPP2CB (IntAct) [PMID 28877994]; PPP2R1A (IntAct) [PMID 28877994]; PRKACA (IntAct) [PMID 28877994]; PRKAG1 (IntAct) [PMID 28877994]; PRMT1 (IntAct) [PMID 28877994]; PRMT5 (IntAct) [PMID 28877994]; PROCR (IntAct) [PMID 28877994]; PRPSAP2 (IntAct) [PMID 28877994]; PRSS8 (IntAct) [PMID 28877994]; PSMC5 (IntAct) [PMID 28877994]; PSMC6 (IntAct) [PMID 28877994].
PLEKHA7 interacts with PSMD11 (IntAct) [PMID 28877994]; PSMD13 (IntAct) [PMID 28877994]; PSMD6 (IntAct) [PMID 28877994]; PSMD7 (IntAct) [PMID 28877994]; PTBP1 (IntAct) [PMID 28877994]; PURA (IntAct) [PMID 28877994]; QARS1 (IntAct) [PMID 28877994]; QPRT (IntAct) [PMID 28877994]; RAB35 (BioGRID) [PMID 34079125]; RAE1 (IntAct) [PMID 28877994]; RAI14 (IntAct) [PMID 28877994]; RALBP1 (IntAct) [PMID 28877994]; RALY (IntAct) [PMID 28877994]; RARS1 (IntAct) [PMID 28877994]; RASAL2 (IntAct/BioGRID) [PMID 27173435]; RBBP5 (IntAct) [PMID 28877994]; RBM4 (IntAct) [PMID 28877994]; RCN1 (IntAct) [PMID 28877994]; RDH12 (IntAct/BioGRID) [PMID 32296183]; RDX (IntAct) [PMID 28877994]; REPS1 (IntAct) [PMID 28877994]; RFC4 (IntAct) [PMID 28877994]; RHOB (BioGRID) [PMID 34079125]; RHOH (IntAct/BioGRID) [PMID 32296183]; RNF43 (BioGRID) [PMID 34702444].
PLEKHA7 interacts with RNH1 (IntAct) [PMID 28877994]; RP2 (IntAct) [PMID 28877994]; RPL4 (IntAct) [PMID 28877994]; RPL5 (IntAct) [PMID 28877994]; RPL6 (IntAct) [PMID 28877994]; RPLP0 (IntAct) [PMID 28877994]; RPN1 (IntAct) [PMID 28877994]; RPRD1B (IntAct) [PMID 28877994]; RPSA (IntAct) [PMID 28877994]; RRBP1 (IntAct) [PMID 28877994]; RSPRY1 (IntAct) [PMID 28877994]; RTF2 (IntAct) [PMID 28877994]; RTKN (IntAct/BioGRID) [PMID 27173435]; S100A2 (BioGRID) [PMID 33961781]; SAFB (IntAct) [PMID 28877994]; SDC4 (IntAct) [PMID 28877994]; SEC13 (IntAct) [PMID 28877994]; SEC23A (IntAct) [PMID 28877994]; SEC23B (IntAct) [PMID 28877994]; SEC24C (IntAct) [PMID 28877994]; SEH1L (IntAct) [PMID 28877994]; SEMA7A (IntAct) [PMID 28877994]; SEPHS1 (IntAct) [PMID 28877994]; SEPTIN2 (IntAct) [PMID 28877994]; SEPTIN7 (IntAct) [PMID 28877994].
PLEKHA7 interacts with SERPINB1 (IntAct) [PMID 28877994]; SERPINH1 (IntAct) [PMID 28877994]; SET (IntAct) [PMID 28877994]; SETD1A (IntAct) [PMID 28877994]; SF1 (IntAct) [PMID 28877994]; SFN (IntAct/BioGRID) [PMID 36931259]; SFPQ (IntAct) [PMID 28877994]; SGF29 (IntAct) [PMID 28877994]; SGTA (IntAct) [PMID 28877994]; SH3GL1 (IntAct) [PMID 28877994]; SH3KBP1 (IntAct) [PMID 28877994]; SH3PXD2A (IntAct/BioGRID) [PMID 27173435]; SHKBP1 (IntAct) [PMID 28877994]; SIPA1L1 (IntAct/BioGRID) [PMID 27173435]; SIPA1L3 (IntAct) [PMID 28877994]; SLBP (IntAct) [PMID 28877994]; SLC2A1 (IntAct) [PMID 28877994]; SLC2A3 (IntAct) [PMID 28877994]; SLC3A2 (IntAct) [PMID 28877994]; SMN1 (IntAct) [PMID 28877994]; SMN2 (IntAct) [PMID 28877994]; SMPDL3B (IntAct) [PMID 28877994]; SMTN (IntAct) [PMID 28877994]; SNRNP70 (IntAct) [PMID 28877994]; SNW1 (IntAct) [PMID 28877994].
PLEKHA7 interacts with SNX9 (IntAct) [PMID 28877994]; SORBS1 (IntAct) [PMID 28877994]; SORBS2 (IntAct) [PMID 28877994]; SORBS3 (IntAct) [PMID 28877994]; SORD (IntAct) [PMID 28877994]; SOWAHB (BioGRID) [PMID 33961781]; SPECC1 (IntAct) [PMID 28877994]; SPECC1L (IntAct) [PMID 28877994]; SPINT1 (IntAct) [PMID 28877994]; SPTAN1 (IntAct) [PMID 28877994]; SPTBN1 (IntAct) [PMID 28877994]; SQSTM1 (IntAct) [PMID 28877994]; SRC (IntAct) [PMID 28877994]; SRGAP2 (IntAct/BioGRID) [PMID 27173435]; SRRM2 (IntAct) [PMID 28877994]; SRRT (IntAct) [PMID 28877994]; SRSF12 (IntAct/BioGRID) [PMID 27173435]; SSB (IntAct) [PMID 28877994]; SSR1 (IntAct) [PMID 28877994]; STARD10 (IntAct) [PMID 28877994]; STK11 (IntAct/BioGRID) [PMID 34591612]; STMN3 (IntAct/BioGRID) [PMID 32296183]; STOML2 (IntAct) [PMID 28877994]; STON2 (IntAct) [PMID 28877994]; STRAP (IntAct) [PMID 28877994].
PLEKHA7 interacts with STUB1 (IntAct) [PMID 28877994]; STX3 (IntAct) [PMID 28877994]; SUGP1 (IntAct) [PMID 28877994]; SUGT1 (IntAct) [PMID 28877994]; SYDE1 (IntAct/BioGRID) [PMID 27173435]; SYNCRIP (IntAct) [PMID 28877994]; SYNE3 (BioGRID) [PMID 34079125]; SYNJ1 (IntAct) [PMID 28877994]; SYNPO (IntAct) [PMID 28877994]; TALDO1 (IntAct) [PMID 28877994]; TARBP2 (IntAct) [PMID 28877994]; TARDBP (IntAct) [PMID 28877994]; TBC1D2 (IntAct) [PMID 28877994]; TBC1D4 (IntAct) [PMID 28877994]; TBL1XR1 (IntAct) [PMID 28877994]; TBL2 (IntAct) [PMID 28877994]; TCEA1 (IntAct) [PMID 28877994]; TCOF1 (IntAct) [PMID 28877994]; TESK2 (IntAct/BioGRID) [PMID 27173435]; TFG (IntAct) [PMID 28877994]; TFRC (IntAct) [PMID 28877994]; THG1L (IntAct) [PMID 28877994]; THOC6 (IntAct) [PMID 28877994]; TIAM1 (IntAct/BioGRID) [PMID 27173435]; TIMM50 (IntAct) [PMID 28877994].
PLEKHA7 interacts with TJP1 (IntAct) [PMID 28877994]; TJP2 (IntAct) [PMID 28877994]; TJP3 (IntAct) [PMID 28877994]; TMEM43 (IntAct) [PMID 28877994]; TMOD1 (IntAct) [PMID 28877994]; TMOD3 (IntAct) [PMID 28877994]; TMPO (IntAct) [PMID 28877994]; TNKS1BP1 (IntAct) [PMID 28877994]; TNRC6A (IntAct) [PMID 28877994]; TNRC6B (IntAct) [PMID 28877994]; TOM1 (IntAct) [PMID 28877994]; TOMM40 (IntAct) [PMID 28877994]; TPM1 (IntAct) [PMID 28877994]; TRAF4 (IntAct/BioGRID) [PMID 32296183]; TRIM28 (IntAct) [PMID 28877994]; TRIOBP (IntAct) [PMID 28877994]; TSGA10 (IntAct/BioGRID) [PMID 32296183]; TSPAN33 (IntAct/BioGRID) [PMID 26186194, 28514442, 33961781]; TUBA1B (IntAct) [PMID 28877994]; TUFM (IntAct) [PMID 28877994]; TWF1 (IntAct) [PMID 28877994]; TWF2 (IntAct) [PMID 28877994]; UACA (IntAct) [PMID 28877994]; UBB (IntAct) [PMID 28877994]; UBXN1 (IntAct) [PMID 28877994].
PLEKHA7 interacts with UNC45A (IntAct) [PMID 28877994]; USP20 (IntAct/BioGRID) [PMID 19615732]; USP21 (IntAct/BioGRID) [PMID 27173435]; USP5 (IntAct) [PMID 28877994]; USP7 (IntAct) [PMID 28877994]; VCL (IntAct) [PMID 28877994]; VCP (IntAct) [PMID 28877994]; VIL1 (IntAct) [PMID 28877994]; VIRMA (BioGRID) [PMID 29507755]; VPS26A (IntAct) [PMID 28877994]; VPS33A (BioGRID) [PMID 29778605]; VPS37B (IntAct) [PMID 28877994]; VTA1 (IntAct) [PMID 28877994]; WDR1 (IntAct) [PMID 28877994]; WDR18 (IntAct) [PMID 28877994]; WDR5 (IntAct) [PMID 28877994]; WDR77 (IntAct) [PMID 28877994]; WDR82 (IntAct) [PMID 28877994]; XRCC1 (IntAct) [PMID 28877994]; XRCC5 (IntAct) [PMID 28877994]; XRCC6 (IntAct) [PMID 28877994]; XRN1 (IntAct) [PMID 28877994]; XRN2 (IntAct) [PMID 28877994]; YAP1 (IntAct) [PMID 28877994]; YBX1 (IntAct) [PMID 28877994].
PLEKHA7 interacts with YES1 (IntAct) [PMID 28877994]; YWHAB (IntAct/BioGRID) [PMID 24255178, 28514442, 33961781, 35271311, 36931259]; YWHAE (IntAct/BioGRID) [PMID 28877994, 35271311, 36931259]; YWHAG (IntAct/BioGRID) [PMID 28514442, 33961781, 35271311, 36931259]; YWHAH (IntAct/BioGRID) [PMID 28514442, 33961781, 36931259]; YWHAQ (IntAct/BioGRID) [PMID 23444366, 28514442, 33961781, 36931259]; YWHAZ (IntAct/BioGRID) [PMID 28514442, 33961781, 35271311, 36931259]; ZBED1 (IntAct) [PMID 28877994]; ZBTB21 (IntAct/BioGRID) [PMID 27173435]; ZCCHC3 (IntAct) [PMID 28877994]; ZFPL1 (BioGRID) [PMID 34079125]; ZMAT5 (IntAct/BioGRID) [PMID 32296183]; ZNF638 (IntAct/BioGRID) [PMID 27173435]; ZNF703 (IntAct) [PMID 28877994]; ZRANB1 (BioGRID) [PMID 35944360].
PLEKHA7 is in a complex with PDZD11 (CORUM) [PMID 27044745].